Organism: Homo sapiens
Source: ChEA3, Enrichr query co-occurrence library
Content: the 300 genes that most often appear with the factor in gene lists submitted for enrichment analysis

Co-occurring genes (298):
CXCL10, EGR1, ZNF83, SERPINB8, BHLHE40, CPA4, PXDN, NCOA3, ABCB1, ZNF610, ZNF91, ZNF347, ZNF43, ZSCAN18, IFI44L, LRIG1, FGFR1, ZNF439, VCAN, CADPS2, PCDHB16, RETREG1, FOS, HOOK2, ZFPM2,
PKIA, TXNIP, SMIM29, ZNF667, KIT, AURKB, TCF7L2, PTN, IFIT1, PDE4DIP, NAP1L2, CCL2, PLCB4, THBS1, CYP1B1, VLDLR, ADAMTS1, DDR2, PKN1, GPNMB, EFEMP1, MATN2, ZNF493, PDK4, IFI44,
HOOK1, FZD9, EFNB2, FN1, PMAIP1, MAP1B, NIBAN1, CFH, MLF2, LIFR, POPDC1, RGS2, NR3C2, PTP4A3, BCL11A, SOX9, NELL2, NBEA, GNPDA1, ZNF135, PRUNE2, PODXL, ZNF528, SAMD9, XAF1,
RCAN2, IFI6, NFIB, CHEK2, NAP1L3, MYH10, PIK3R1, ZNF423, FAT1, ANK3, SHISA2, COLEC11, PSD3, TMEM47, IGFBP3, MEF2C, PLPPR3, DDIT4, CXCL8, CYBRD1, DLEC1, SORBS1, LRCH4, LUM, IFIT3,
LPAR1, TGFBR3, PPP1R9A, MYO5C, SYBU, ZNF681, ZNF117, ZNF626, DMD, SPOCK1, GHR, ENPP2, LTBP1, PLPP3, IRS2, HMOX1, SERPINE2, POLR1G, LIMCH1, SGK1, DLGAP5, ALDH1A1, ARHGAP42, ZNF253, IFI27,
ZNF682, SGK3, FZD7, CA2, SOCS2, MEIS1, AKR1C3, PLCB1, COL5A1, ID1, DCLK1, SGCE, CXCL12, GPX3, CDH2, MAMDC2, EPB41L3, ZNF677, DST, PTGS2, PRKACB, CXADR, C3, ZNF160, IGFBP5,
TNC, ZBTB16, HSPA2, OAS1, COL5A2, SLIT2, MTUS1, ZBTB20, SCG2, KIF5C, PDGFD, KLHL24, ZNF880, ZNF471, FMO4, ATF3, MAGI2, CITED2, SOX4, MYL9, COL1A2, PDZRN3, BST2, SSBP2, TGFBI,
SACS, AHNAK2, ZNF404, PMEPA1, PBX1, STAT1, CNTN1, LGALS13, CPE, ROBO1, IGFBP2, MEST, SFRP1, DPYSL3, ZNF302, ZNF680, MEIS2, FLRT3, MELTF, NFE2L3, BIRC3, COLEC12, NEXN, SAMD9L, COL4A1,
TAGLN, DPYSL2, AKAP12, EDIL3, EDNRB, SELENOP, VEGFA, BAMBI, MAP7, ZNF138, HHAT, TOX, CCND2, ZFP82, SORBS2, CNN1, ITM2A, TIMP3, ENPP5, ADM, HDAC9, GFRA1, G0S2, PTX3, ANK2,
PLAG1, CXXC1, TFPI2, PNMA8A, PLAT, RORA, GPM6B, DACT1, ITGA2, CELSR1, LAMP3, MX1, SEMA6A, VCAM1, ID3, CREB5, TPM1, IFIT2, ZNF608, NR3C1, SULF1, CRISPLD1, GUCY1A1, SSPN, ID4,
BMP4, RAI14, ZNF204P, ARRDC4, OSER1, CLU, IL7R, SATB1, LGALSL, ZNF420, ZNF521, ZNF665, CYP2J2, PARM1, CSGALNACT1, CLGN, RTN1, IGFBP6, ZNF273, SEMA5A, PALLD, CRYAB, ENC1, PCDH9, VSIG2,
SYTL2, NDN, ANXA1, DNER, COL3A1, TFPI, OLFML3, PPARGC1A, BEX4, EPDR1, NEDD4L, METAP2, ZNF468, ZNF256, AOX1, AKR1B1, ZNF711, ARID5B, FLRT2, PDE4D, DACH1, SALL2, BASP1

Transcription factor: ZNF415 (zinc finger protein 415)
